# biochanin A TTD 00002445

Organism: Homo sapiens
Source: Enrichr library DSigDB
Set type: genes related to a drug: targets, kinase assay hits, perturbation signatures and literature links
Resource: http://tanlab.ucdenver.edu/DSigDB/DSigDBv1.0/

Genes (25):
SMN1 AHR PPARG ESR1 WEE1 NR1H4 CYP19A1 STAT1 FASN CYP2C19 NR0B1 NFE2L2 FGF22 RELA RAB9A MAPK1 ATAD5 CYP2D6 SMN2 DRD5 CYP3A4 CYP1A2 NPC1 NR5A1 NFKB1
